Organism: Homo sapiens
Source: GTRD 20.06 (part 3 of 3)
Method: at least one ChIP-seq meta-cluster of the factor in the promoter, -1000 to +100 bp from the transcription start site

Bound genes, continued:
PCF11, PCGF2, PCGF3, PCGF5, PCGF6, PCID2, PCIF1, PCK2, PCLAF, PCMT1, PCMTD2, PCNA, PCNP, PCNT, PCNX4, PCNX4-DT, PCSK6, PCSK7, PCYT1A, PCYT2, PDAP1, PDCD11, PDCD2, PDCD6, PDCD6IP,
PDE4A, PDE4D, PDE5A, PDE6D, PDE7A, PDE8A, PDE9A, PDF, PDGFA, PDGFC, PDGFRB, PDHA1, PDIA2, PDIA3, PDIA4, PDIA5, PDIK1L, PDK1, PDK4, PDLIM1, PDLIM5, PDLIM7, PDPK1, PDS5A, PDSS1,
PDXDC1, PDXDC2P, PDXDC2P-NPIPB14P, PDXK, PDZD8, PEAK1, PEBP1, PEG10, PEG3, PELI1, PELP1, PEPD, PER3, PEX10, PEX11G, PEX13, PEX19, PEX2, PEX3, PEX39, PEX5, PEX7, PFAS, PFDN2, PFDN4,
PFKFB3, PFKFB3-AS1, PFKM, PFKP, PFN1, PFN2, PFN3, PGAM1, PGAP1, PGAP2, PGAP3, PGAP6, PGBD2, PGBD4, PGD, PGGT1B, PGK1, PGLS, PGLS-DT, PGM1, PGM2, PGM2L1, PGM3, PGRMC2, PGS1,
PHACTR2, PHACTR4, PHB1, PHETA1, PHF1, PHF10, PHF11, PHF13, PHF14, PHF19, PHF21A, PHF23, PHF3, PHF7, PHIP, PHKB, PHKG2, PHLDA1, PHLDB1, PHPT1, PHTF1, PHTF2, PHYH, PHYKPL, PI4KA,
PI4KB, PIAS1, PIAS2, PIAS3, PIAS4, PICALM, PIDD1, PIERCE1, PIERCE2, PIEZO1, PIGA, PIGC, PIGG, PIGL, PIGO, PIGO-AS1, PIGP, PIGU, PIGX, PIH1D1, PIH1D2, PIK3CA, PIK3CA-DT, PIK3R3, PIM1,
PIM2, PINLYP, PINX1, PIP4K2A, PIP4K2B, PIP4P2, PIP5KL1, PISD, PITHD1, PITPNA, PITPNM1, PITRM1, PITX1, PITX1-AS1, PIWIL2, PKD2L2, PKDCC, PKIB, PKIG, PKM, PKMYT1, PKN1, PKN2, PKN3, PKP3,
PKP4, PLA2G12A, PLA2G2E, PLA2G4C, PLAGL1, PLAGL2, PLAT, PLBD1, PLBD1-AS1, PLCXD1, PLEC, PLEKHA2, PLEKHA3, PLEKHB1, PLEKHF2, PLEKHG2, PLEKHG4, PLEKHG5, PLEKHJ1, PLEKHM3, PLEKHO1, PLIN2, PLK1, PLK2, PLK3,
PLK4, PLLP, PLOD1, PLOD3, PLPP3, PLPPR3, PLRG1, PLSCR3, PLXDC1, PLXNB1, PLXNB2, PLXNC1-AS1, PMEL, PMF1, PMF1-BGLAP, PMM1, PMPCA, PMPCB, PMS1, PMS2P3, PMVK, PNCK, PNKD, PNKP, PNMA1,
PNMT, PNN, PNP, PNPLA7, PNPLA8, PNPO, PNRC1, PNRC1-DT, PNRC2, POC5, POFUT1, POFUT3, POFUT4, POGK, POGZ, POLA1, POLA2, POLD1, POLD2, POLD4, POLDIP2, POLDIP3, POLE, POLE2, POLE3,
POLE4, POLG, POLG-DT, POLI, POLM, POLR1A, POLR1B, POLR1E, POLR1F, POLR1H, POLR1HASP, POLR2D, POLR2E, POLR2F-AS1, POLR2M, POLR3C, POLR3D, POLR3E, POLR3H, POLR3K, POMP, POMT1, PON2, POR, PORCN,
PORCN-DT, POU2AF1, POU2AF3, POU6F1, PPA2, PPARGC1A, PPARGC1B, PPAT, PPCDC, PPDPF, PPFIA1, PPFIA3, PPHLN1, PPIA, PPID, PPIE, PPIEL, PPIG, PPIH, PPIL2, PPIL4, PPM1A, PPM1D, PPM1F, PPM1H,
PPM1L, PPM1N, PPP1CA, PPP1CC, PPP1R11, PPP1R12A, PPP1R13B, PPP1R13B-DT, PPP1R14B, PPP1R15A, PPP1R15B, PPP1R16A, PPP1R18, PPP1R35, PPP1R35-AS1, PPP1R37, PPP1R3F, PPP1R3G, PPP1R7, PPP1R9A, PPP2CA, PPP2R2A, PPP2R2D, PPP2R3B, PPP2R3C,
PPP2R5C, PPP3CA, PPP3CB, PPP3CB-AS1, PPP3CC, PPP3R1, PPP4C, PPP4R1, PPP4R2, PPP4R3A, PPP5D1P, PPP6C, PPP6R1, PPP6R3, PPT2, PPT2-EGFL8, PRAME, PRAME-AS, PRC1, PRCD, PRDM10, PRDM10-DT, PRDM15, PRDM16, PRDM4,
PRDX1, PRDX2, PRDX3, PRDX4, PRDX5, PREB, PRELID1, PRELID2, PRELID3A, PRELID3BP5, PREPL, PRICKLE3, PRIMPOL, PRKAB1, PRKAB1-AS1, PRKAB2, PRKACA, PRKAG1, PRKAG2, PRKAR1A, PRKCE, PRKCH, PRKCQ, PRKCQ-AS1, PRKDC,
PRKN, PRKRA, PRKRIP1, PRLR, PRM3, PRMT1, PRMT2IP, PRMT6, PRNP, PROC, PROCA1, PRORP, PRORSD1P, PROS1, PROSER1, PROSER2-AS1, PROX1-AS1, PROZ, PRPF19, PRPF3, PRPF31, PRPF40A, PRPF8, PRPS2, PRPSAP1,
PRR12, PRR14, PRR14L, PRR3, PRR4, PRR7, PRRC2A, PRRC2B, PRRG1, PRRT1, PRRT3-AS1, PRSS21, PRSS27, PRSS36, PRTG, PRUNE1, PSCA, PSD, PSD3, PSEN1, PSMA1, PSMA5, PSMB10, PSMB3, PSMB7,
PSMB9, PSMC1, PSMC2, PSMC4, PSMC5, PSMD1, PSMD11, PSMD14, PSMD14-DT, PSMD3, PSMD4, PSMD5, PSMD6, PSMD7, PSMD7-DT, PSMD8, PSME2, PSME3, PSME4, PSMF1, PSMG1, PSMG2, PSMG3, PSMG3-AS1, PSMG4,
PSPH, PSRC1, PSTK, PTBP1, PTCD1, PTCD2, PTCD3, PTCH1, PTDSS1, PTDSS2, PTEN, PTENP1, PTENP1-AS, PTGER3, PTGES2, PTGES2-DT, PTGES3, PTGES3L, PTGES3L-AARSD1, PTGR1, PTK7, PTMA, PTOV1, PTOV1-AS1, PTP4A2,
PTPA, PTPN1, PTPN12, PTPN18, PTPN2, PTPN4, PTPN6, PTPN9, PTPRA, PTPRG, PTPRN, PTPRN2, PTPRU, PTRHD1, PTS, PTTG1IP, PUDP, PUF60, PUM1, PUM2, PUM3, PURA, PURB, PUS1, PUS10,
PUS3, PUS7L, PUSL1, PWWP3A, PXMP2, PXMP4, PXN-AS1, PXT1, PYCR1, PYCR2, PYCR3, PYGO1, PYROXD2, PYURF, PYY, QKI, QPCTL, QRICH1, QSER1, QTGAL, QTMAN, R3HCC1L, R3HDM2, R3HDM2-DT, R3HDML-AS1,
RAB11A, RAB11B, RAB11B-AS1, RAB11FIP1, RAB11FIP2, RAB12, RAB17, RAB18, RAB24, RAB26, RAB2A, RAB2B, RAB32, RAB3D, RAB3GAP2, RAB40B, RAB4B, RAB5A, RAB5B, RAB5C, RAB5IF, RAB7A, RAB8A, RAB9A, RABEP1,
RABEP2, RABEPK, RABGAP1L-DT, RABGEF1, RABGGTA, RAC1, RAC3, RACGAP1, RACK1, RAD1, RAD18, RAD21, RAD21-AS1, RAD23A, RAD23B, RAD50, RAD51, RAD51-AS1, RAD51AP2, RAD51C, RAD52, RAD9B, RAF1, RAG1, RALBP1,
RALGAPA1, RALGPS2, RALY, RAN, RANBP1, RANBP2, RANBP9, RANGAP1, RAP1B, RAP1GAP, RAP1GDS1, RAP2B, RAP2C, RAP2C-AS1, RAPGEF1, RAPGEF6, RAPH1, RARA, RARS2, RASA1, RASGRF2, RASGRP2, RASIP1, RASSF10, RASSF4,
RASSF5, RASSF7, RB1-DT, RB1CC1, RBBP4, RBBP5, RBBP6, RBBP8NL, RBL2, RBM10, RBM12B, RBM12B-DT, RBM14, RBM14-RBM4, RBM15, RBM15B, RBM17, RBM18, RBM20, RBM23, RBM25, RBM26, RBM26-AS1, RBM28, RBM33,
RBM33-DT, RBM34, RBM38, RBM39, RBM4, RBM47, RBM4B, RBM6, RBMS1, RBMX, RBP4, RBPJ, RBPMS, RBSN, RC3H1, RC3H1-DT, RCAN1, RCC1, RCC2, RCCD1, RCL1, RCN1, RCOR1, RCOR2, RCOR3,
RDH10, RDH13, RDX, RECQL4, REEP3, REEP4, REEP5, REEP6, REL, REL-DT, RELL2, RELT, REPIN1, REPS1, RERE, REST, RETREG2, RETSAT, REV1, REV3L, REX1BD, REXO1, REXO4, RFC5, RFESD,
RFFL, RFK, RFWD3, RFX1, RFX2, RFX3, RFX5, RFX5-AS1, RFXANK, RGL2, RGN, RGS19, RGS3, RGS5, RGS9BP, RHBDD1, RHBDD3, RHCE, RHEB, RHEX, RHOB, RHOBTB1, RHOBTB3, RHOF, RHOJ,
RHOT2, RIBC1, RIC8B, RICTOR, RIF1, RILP, RILPL1, RILPL2, RIMKLB, RIMOC1, RING1, RIOK1, RIOX2, RIPK1, RIPK2, RITA1, RMDN1, RMDN2, RMI1, RMI2, RMND1, RMND5A, RMND5B, RMP24, RN7SKP114,
RN7SKP175, RN7SL160P, RN7SL403P, RN7SL471P, RN7SL521P, RN7SL525P, RN7SL72P, RN7SL774P, RN7SL832P, RNA5SP112, RNA5SP146, RNA5SP155, RNA5SP18, RNA5SP19, RNA5SP195, RNA5SP218, RNA5SP221, RNA5SP242, RNA5SP243, RNA5SP250, RNA5SP283, RNA5SP304, RNA5SP368, RNA5SP379, RNA5SP40,
RNA5SP448, RNA5SP452, RNA5SP503, RNA5SP514, RNASE4, RNASEH1, RNASEH1-DT, RNASEH2A, RNASEH2B, RNASEK, RND2, RNF10, RNF103, RNF11, RNF111, RNF113A, RNF114, RNF115, RNF126, RNF130, RNF138, RNF139, RNF139-DT, RNF14, RNF141,
RNF149, RNF166, RNF169, RNF170, RNF185, RNF187, RNF19B, RNF2, RNF207, RNF214, RNF220, RNF24, RNF31, RNF32, RNF32-DT, RNF38, RNF4, RNF43, RNF44, RNF6, RNF7, RNH1, RNMT, RNPEP, RNPEPL1,
RNU1-1, RNU1-134P, RNU1-2, RNU1-8P, RNU11, RNU12, RNU2-37P, RNU2-4P, RNU2-51P, RNU2-63P, RNU4-1, RNU4-2, RNU4ATAC, RNU5A-1, RNU5A-8P, RNU5B-1, RNU5D-1, RNU5E-1, RNU5E-6P, RNU6-1169P, RNU6-1243P, RNU6-1260P, RNU6-198P, RNU6-287P, RNU6-304P,
RNU6-384P, RNU6-415P, RNU6-431P, RNU6-563P, RNU6-611P, RNU6-689P, RNU6-728P, RNU6-8, RNU6-859P, RNU6-942P, RNU6-999P, RNU6ATAC, RNU7-1, RNU7-195P, RNU7-27P, RNVU1-14, RNVU1-15, RNVU1-19, RNVU1-21, RNVU1-26, RNVU1-28, RNVU1-2A, RNVU1-3, RNVU1-31, RNVU1-6,
RNY3, RNY4, RO60, ROBO3, ROCK2, ROM1, ROMO1, ROR1, RORA-AS1, RPA2, RPAP2, RPAP3, RPF1, RPF2, RPGR, RPIA, RPL10, RPL11, RPL13A, RPL13P5, RPL14, RPL15, RPL17, RPL17-C18orf32, RPL18,
RPL18A, RPL19, RPL21, RPL21P37, RPL22L1, RPL22P19, RPL22P3, RPL23, RPL23A, RPL23AP70, RPL23AP79, RPL23AP8, RPL24, RPL27, RPL27A, RPL28, RPL29, RPL3, RPL30, RPL31, RPL32, RPL34-DT, RPL35, RPL35A, RPL35P5,
RPL36, RPL36A, RPL36A-HNRNPH2, RPL36AL, RPL37, RPL37A, RPL37A-DT, RPL37P13, RPL37P14, RPL39L, RPL4, RPL41, RPL5, RPL6, RPL7, RPL7A, RPL9, RPL9P32, RPLP0, RPLP1, RPLP2, RPN1, RPN2, RPP25L, RPP38,
RPP38-DT, RPP40, RPRD1A, RPRD1B, RPRD2, RPS10, RPS10-NUDT3, RPS10P1, RPS11, RPS12, RPS12P29, RPS13, RPS14, RPS15A, RPS15AP11, RPS16, RPS17, RPS17P3, RPS18, RPS19, RPS19BP1, RPS2, RPS20, RPS23, RPS24,
RPS25, RPS25P7, RPS26, RPS27, RPS27L, RPS28, RPS2P37, RPS3, RPS3A, RPS3AP46, RPS4X, RPS4XP16, RPS4Y1, RPS5, RPS6, RPS6KA3, RPS6KA5, RPS7, RPS7P1, RPS8, RPS8P4, RPS9, RPSA, RPSAP31, RPTOR,
RRAGA, RRAS2, RRBP1, RREB1, RRN3, RRP1, RRP15, RRP1B, RRP36, RRP7A, RRP8, RSAD1, RSBN1, RSBN1L, RSPH3, RSPH6A, RSRC1, RSRC2, RSRP1, RTL8A, RTN2, RTN3, RTN4, RTN4R, RTRAF,
RTTN, RUFY1, RUFY2, RUFY3, RUNDC1, RUNDC3A, RUSC2, RUSF1, RUSF1-DT, RUVBL1-AS1, RWDD2A, RWDD2B, RWDD3, RWDD3-DT, RXYLT1, RYK, S100A11, S100A2, S100A4, S100PBP, SACK1D, SACK1E, SACK1F, SACK1G, SAE1,
SAFB, SAFB2, SALL1, SALL2, SAMD11, SAMD13, SAMD4A, SAMMSON, SAP130, SAP18, SAP25, SAP30BP-AS1, SAR1A, SAR1B, SARAF, SART1, SASH1, SASS6, SAT1, SAT1-DT, SAT2, SATB2, SATB2-AS1, SAV1, SAXO1,
SAYSD1, SBDS, SBDSP1, SBF2, SBNO1, SBNO1-AS1, SBNO2, SCAF11, SCAF4, SCAMP1-AS1, SCAMP4, SCAMP5, SCAND1, SCAP, SCAPER, SCARB1, SCARNA16, SCARNA2, SCCPDH, SCFD1, SCLT1, SCLY, SCMH1, SCMH1-DT, SCML2,
SCP2, SCRIB, SCRN2, SCRN3, SCYL1, SCYL2, SDAD1, SDC1, SDC2, SDC4, SDCBP, SDCBP2-AS1, SDCCAG8, SDE2, SDF2L1, SDF4, SDHAF1, SDHAF2, SDHAF3, SDHAP2, SDHAP3, SDK1, SDR39U1, SEC11A, SEC14L1,
SEC14L4, SEC22C, SEC23A-AS1, SEC23IP, SEC24A, SEC24D, SEC31A, SEC61A2, SEC63, SECISBP2, SECTM1, SEL1L, SELENBP1, SELENOF, SELENOH, SELENOM, SELENOS, SELENOT, SEMA4B, SEMA4C, SEMA6B, SEMA7A, SENP1, SENP3, SENP7,
SEPHS1, SEPHS2, SEPSECS, SEPTIN1, SEPTIN11, SEPTIN2, SEPTIN5, SEPTIN7, SEPTIN7-DT, SEPTIN7P9, SEPTIN8, SEPTIN9, SERAC1, SERF2, SERINC4, SERINC5, SERP1, SERPINA1, SERPINA10, SERPINA6, SERPINB1, SERPINB9, SERPINF1, SERPINH1, SERTAD2,
SERTAD3, SERTAD3-AS1, SESN2, SETD1B, SETD2, SETD5, SETD6, SETD9, SETDB1, SETDB2, SETX, SEZ6, SF1, SF3A1, SF3A2, SF3A3, SF3B2, SF3B3, SF3B5, SFI1, SFMBT1, SFPQ, SFT2D1, SFT2D3, SFXN1,
SFXN4, SFXN5, SGK1, SGK2, SGK3, SGO2, SGPL1, SGSH, SGSM3, SGTA, SH2B1, SH2B3, SH2D6, SH3BGRL2, SH3BGRL3, SH3BP2, SH3BP4, SH3BP5, SH3D19, SH3GL1, SH3KBP1, SH3YL1, SHANK2, SHARPIN, SHC3,
SHCBP1, SHH, SHISA5, SHLD1, SHLD2, SHMT2, SHOC2, SHOX2, SHROOM1, SIAE, SIAH1, SIGMAR1, SIL1, SIN3A, SIN3B, SINHCAF, SIPA1, SIPA1L3, SIRAL2, SIRT1, SIRT5, SIRT6, SIRT7, SIVA1, SIX5,
SKIC2, SKIC8, SKIDA1, SKIL, SKP1, SLA2, SLBP, SLC10A7, SLC11A1, SLC11A2, SLC12A2, SLC12A2-DT, SLC12A4, SLC12A5, SLC12A5-AS1, SLC12A6, SLC12A7, SLC13A3, SLC16A1, SLC16A3, SLC16A5, SLC16A6, SLC17A5, SLC17A9, SLC19A1,
SLC1A4, SLC1A5, SLC20A1, SLC20A2, SLC22A23, SLC22A7, SLC24A1, SLC25A1, SLC25A10, SLC25A11, SLC25A12, SLC25A14, SLC25A15, SLC25A16, SLC25A19, SLC25A21, SLC25A23, SLC25A25, SLC25A26, SLC25A29, SLC25A3, SLC25A30, SLC25A33, SLC25A35, SLC25A36,
SLC25A37, SLC25A39, SLC25A4, SLC25A42, SLC25A44, SLC25A45, SLC25A46, SLC25A5, SLC25A5-AS1, SLC25A6, SLC26A1, SLC26A10P, SLC26A11, SLC27A1, SLC27A4, SLC29A1, SLC29A2, SLC2A1, SLC2A1-DT, SLC2A10, SLC2A9, SLC30A1, SLC30A5, SLC30A6, SLC30A6-DT,
SLC35A2, SLC35A3, SLC35A4, SLC35A5, SLC35B2, SLC35B3, SLC35E2B, SLC35F5, SLC35F6, SLC35H1, SLC36A4, SLC37A3, SLC38A12, SLC38A2, SLC38A4-AS1, SLC39A1, SLC39A11, SLC39A13, SLC39A14, SLC39A3, SLC39A9, SLC3A2, SLC43A1, SLC43A2, SLC43A3,
SLC44A1, SLC44A4, SLC4A11, SLC4A1AP, SLC4A2, SLC4A7, SLC50A1, SLC51B, SLC52A2, SLC5A11, SLC5A6, SLC60A2, SLC60A2-DT, SLC66A1, SLC66A3, SLC6A12, SLC6A6, SLC6A8, SLC71A1, SLC7A1, SLC7A2, SLC7A5P1, SLC7A6, SLC7A7, SLC8A2,
SLC9A1, SLC9B2, SLCO2A1, SLCO2B1, SLCO4A1, SLIRP-OT1, SLMAP, SLTM, SLX4IP, SLX9, SMAD2, SMAD3, SMAD4, SMAD5, SMAD7, SMAP1, SMAP2, SMARCA2, SMARCA4, SMARCC2, SMARCD2, SMC1A, SMC3, SMC4, SMC6,
SMCHD1, SMCO4, SMDT1, SMG1, SMG1P3, SMG1P5, SMG5, SMG6, SMG7, SMG7-AS1, SMG8, SMG9, SMIM10L1, SMIM13, SMIM14, SMIM14-DT, SMIM19, SMIM29, SMIM36, SMNDC1, SMOC1, SMPD1, SMPD2, SMPD4, SMPD4BP,
SMTN, SMU1, SMURF1, SMYD4, SNAI1, SNAI3-AS1, SNAP23, SNAP25-AS1, SNAP29, SNAP47, SNAPC5, SNAPIN, SND1, SNF8, SNHG1, SNHG11, SNHG12, SNHG16, SNHG17, SNHG19, SNHG20, SNHG25, SNHG29, SNHG32, SNHG33,
SNHG4, SNHG5, SNHG7, SNHG8, SNORA10, SNORA13, SNORA14B, SNORA16A, SNORA16B, SNORA18, SNORA21, SNORA24, SNORA26, SNORA4, SNORA48, SNORA50A, SNORA50C, SNORA57, SNORA71D, SNORA71E, SNORA72, SNORA73B, SNORA78, SNORA7A, SNORC,
SNORD10, SNORD101, SNORD104, SNORD118, SNORD12C, SNORD13, SNORD15A, SNORD15B, SNORD18B, SNORD1C, SNORD2, SNORD25, SNORD26, SNORD27, SNORD33, SNORD34, SNORD35A, SNORD37, SNORD42B, SNORD43, SNORD46, SNORD48, SNORD49A, SNORD5, SNORD54,
SNORD55, SNORD56, SNORD57, SNORD58A, SNORD58B, SNORD59A, SNORD60, SNORD83A, SNORD84, SNORD88A, SNORD89, SNORD95, SNRNP25, SNRNP27, SNRNP35, SNRNP40, SNRNP70, SNRPA1, SNRPA1-DT, SNRPB, SNRPC, SNRPD1, SNRPD2, SNRPD3, SNRPG,
SNTB2, SNU13, SNUPN, SNW1, SNX1, SNX10, SNX19, SNX22, SNX25, SNX29, SNX33, SNX5, SNX6, SNX9, SOAT1, SOCS2, SOCS2-AS1, SOCS3, SOCS3-DT, SOCS4, SOD1, SOD2, SON, SORBS1, SORBS3,
SOS1, SOX12, SOX18, SOX6, SOX9-AS1, SP1, SP3, SP4, SP7, SPA17, SPACA6, SPACA9, SPAG4, SPAG7, SPART, SPART-AS1, SPATA1, SPATA20, SPATA31G1, SPATA33, SPATA4, SPATS2, SPCS2, SPCS3-AS1, SPDYC,
SPEF2, SPEN, SPEN-AS1, SPESP1, SPHK1, SPHK2, SPIDR, SPIN1, SPINT2, SPIRE1, SPIRE2, SPMIP4, SPMIP6, SPOCK2, SPON2, SPOPL, SPPL2A, SPPL2B, SPR, SPRED1, SPRED2, SPRY1, SPRY2, SPRY4, SPRYD4,
SPRYD7, SPTB, SPTBN1, SPTLC2, SPTSSA, SPTSSB, SPTY2D1, SQSTM1, SRA1, SRC, SRCIN1, SRD5A1, SRD5A3-AS1, SREK1, SREK1IP1, SRGAP3, SRI, SRP19, SRP54, SRP68, SRP72, SRPK1, SRPRA, SRPX2, SRRD,
SRRM2, SRRM2-AS1, SRRM3, SRRT, SRSF1, SRSF10, SRSF11, SRSF2, SRSF3, SRSF5, SRSF6, SRSF7, SRXN1, SS18, SSB, SSBP1, SSBP2, SSBP3, SSBP4, SSC4D, SSNA1, SSR3, SSR4P1, SSU72, SSU72-AS1,
SSX2IP, ST3GAL2, ST3GAL3, ST3GAL4, ST3GAL5, ST6GAL1, ST6GALNAC4, ST6GALNAC6, ST7-OT4, ST7L, STAG2, STAG3, STAG3L3, STAMBP, STAP2, STARD7, STAT1, STAT3, STAT4-AS1, STAT5B, STAU1, STC2, STEAP3, STIL, STIM1,
STIP1, STK11, STK24, STK3, STK35, STK4, STK4-DT, STMN1, STMN3, STMP1, STN1, STOM, STOML2, STPG1, STRADA, STRN, STRN3, STRN4, STT3A, STT3B, STUB1, STX10, STX16, STX16-NPEPL1, STX18,
STX18-AS1, STX19, STX1B, STX5, STX5-DT, STX6, STX8, STXBP4, STXBP6, STYX, STYXL1, SUB1, SUCLG2, SUCLG2-DT, SUCO, SUDS3, SUGCT, SUGP2, SUGT1P3, SUGT1P4-STRA6LP, SUGT1P4-STRA6LP-CCDC180, SULT1A2, SULT2A1, SULT6B1, SUMF2,
SUMO1, SUMO2, SUMO3, SUN1, SUN2, SUN5, SUOX, SUPT3H, SUPT4H1, SUPT5H, SUPT7L, SUPV3L1, SURF6, SUSD1, SUV39H2, SUZ12, SVBP, SWI5, SYAP1, SYBU, SYCN, SYCP2, SYMPK, SYN3, SYNCRIP,
SYNE1, SYNGAP1, SYNGR3, SYNJ1, SYNJ2, SYP, SYPL1, SYPL1P2, SYT17, SYTL1, SZRD1, SZT2, TAB2, TACC1, TACC2, TACC3, TACO1, TADA2A, TADA2B, TADA3, TAF10, TAF12, TAF13, TAF15, TAF1C,
TAF2, TAF4, TAF4B, TAF6L, TAF7, TAF8, TAF9, TAFA2, TAFAZZIN, TALDO1, TAMALIN, TAMM41, TANGO2, TANGO6, TAOK1, TAP1, TAP2, TAPBPL, TAPT1, TAPT1-AS1, TARBP1, TARBP2, TARDBP, TARS1, TARS2,
TARS3, TASOR, TASOR2, TAT-AS1, TATDN1, TATDN2, TATDN3, TAX1BP1, TBC1D1, TBC1D12, TBC1D13, TBC1D14, TBC1D15, TBC1D17, TBC1D19, TBC1D22A, TBC1D22B, TBC1D24, TBC1D25, TBC1D31, TBC1D4, TBC1D5, TBC1D8, TBCB, TBCC,
TBCCD1, TBCD, TBCEL, TBK1, TBKBP1, TBL1X, TBL1XR1, TBL2, TBL3, TBP, TBPL1, TBX15, TBX18, TCAF1, TCAIM, TCAM1P, TCEA1, TCEA2, TCF12, TCF25, TCF3, TCF7, TCF7L1, TCF7L2, TCFL5,
TCHP, TCOF1, TCP10L, TCP11L1, TCTA, TCTN3, TDP1, TDP2, TDRD3, TDRD7, TDRD9, TEAD2, TEAD3, TECR, TEDC1, TELO2, TEN1, TEN1-CDK3, TENT2, TENT4A, TENT4B, TENT5C-DT, TEPSIN, TERF2, TESC,
TESMIN, TET3, TEX14, TEX2, TEX22, TEX261, TEX38, TF, TFAM, TFDP2, TFG, TFPI, TFPT, TFR2, TFRC, TGFB1, TGFB1I1, TGFBI, TGFBR3, TGIF1, TGIF2, TGIF2-RAB5IF, TGILR, TGS1, THADA,
THAP1, THAP2, THAP5, THAP7, THAP7-AS1, THAP8, THAP9-AS1, THBS3, THEM4, THNSL1, THOC2, THOC5, THOC6, THRA, THRAP3, THRB, THTPA, THUMPD2, THUMPD3, THUMPD3-AS1, TIA1, TIAL1, TICAM1, TIFA, TIGD1,
TIGD2, TIGD5, TIGD7, TIMCC, TIMELESS, TIMM10B, TIMM13, TIMM17A, TIMM21, TIMM22, TIMM23, TIMM44, TIMM50, TIMMDC1, TINAGL1, TIPARP, TIPIN, TIPRL, TIRAP, TIRAP-AS1, TJAP1, TJP1, TJP2, TJP3, TK1,
TK2, TKFC, TLCD3A, TLCD4, TLCD4-RWDD3, TLE1, TLE3, TLE5, TLK1, TLK2, TLN2, TLNRD1, TLX2, TM2D2, TM2D3, TM4SF5, TM6SF2, TM7SF2, TM9SF3, TMA16, TMBIM1, TMBIM6, TMC6, TMC7, TMCO1,
TMCO6, TMED1, TMED2, TMED3, TMED5, TMED9, TMEM106B, TMEM109-DT, TMEM116, TMEM117, TMEM120A, TMEM123, TMEM123-DT, TMEM128, TMEM131L, TMEM132B, TMEM138, TMEM144, TMEM145, TMEM147, TMEM147-AS1, TMEM14A, TMEM14B, TMEM14C, TMEM150B,
TMEM167A, TMEM167B, TMEM167B-DT, TMEM170A, TMEM175, TMEM177, TMEM179B, TMEM18, TMEM18-DT, TMEM181, TMEM184A, TMEM185B, TMEM186, TMEM187, TMEM200B, TMEM201, TMEM209, TMEM214, TMEM217, TMEM220-AS1, TMEM222, TMEM232, TMEM242, TMEM248, TMEM250,
TMEM253, TMEM258, TMEM260, TMEM263, TMEM263-DT, TMEM267, TMEM268, TMEM33, TMEM35B, TMEM39B, TMEM41A, TMEM41B, TMEM42, TMEM43, TMEM44, TMEM50B, TMEM52, TMEM60, TMEM62, TMEM63B, TMEM64, TMEM68, TMEM69, TMEM70, TMEM79,
TMEM87A, TMEM87B, TMEM91, TMEM9B, TMLHE, TMPOP2, TMPPE, TMPRSS3, TMSB4X, TMTC4, TMUB1, TMUB2, TMX1, TMX2, TMX2-CTNND1, TMX4, TNFRSF10A-DT, TNFRSF12A, TNFRSF8, TNFSF13, TNFSF4, TNFSF9, TNIK, TNIP1, TNIP2,
TNPO1, TNPO2, TNPO3, TNRC6A, TNRC6B, TNRC6C, TNRC6C-AS1, TNS2, TNS2-AS1, TNS3, TOB1, TOB1-AS1, TOB2, TOE1, TOLLIP, TOMM20, TOMM22, TOMM34, TOMM40, TOMM5, TOMM6, TONSL, TOP2A, TOP2B, TOP3B,
TOR1AIP1, TOR1AIP2, TOR4A, TOX4, TP53BP2, TP53I3, TP53INP2, TP53RK, TPD52, TPD52L1, TPI1, TPI1P2, TPK1, TPM1, TPM2, TPM3, TPM4, TPPP2, TPR, TPRA1, TPST1, TPT1, TPTEP1, TPX2, TRA2B,
TRABD, TRADD, TRAF3, TRAF3IP2-AS1, TRAF4, TRAF6, TRAF7, TRAM1, TRAM2, TRAM2-AS1, TRAPPC10, TRAPPC12, TRAPPC14, TRAPPC3, TRAPPC4, TRAPPC5, TRAPPC8, TRAPPC9, TRAV8-3, TRCR1, TRIAP1, TRIB1, TRIB2, TRIB3, TRIM11,
TRIM13, TRIM14, TRIM15, TRIM25, TRIM27, TRIM28, TRIM29, TRIM32, TRIM33, TRIM37, TRIM4, TRIM41, TRIM44, TRIM45, TRIM56, TRIM62, TRIM74, TRIM8, TRIO, TRIP10, TRIP11, TRIP12, TRIP4, TRIR, TRMO,
TRMT1, TRMT10B, TRMT10C, TRMT112, TRMT13, TRMT2A, TRMT61B, TRNAU1AP, TRPC4AP, TRPM4, TRPM7, TRPV2, TSACC, TSC1, TSC22D1, TSC22D1-AS1, TSC22D4, TSEN15, TSEN54, TSFM, TSG101, TSGA10, TSKU, TSKU-AS1, TSLIG1,
TSLIG3B, TSLIG3C, TSN, TSNAX, TSNAX-DT, TSPAN10, TSPAN14, TSPAN8, TSPOAP1-AS1, TSPYL2, TSR1, TSSK3, TSSK4, TSSK6, TTBK2, TTC1, TTC17, TTC19, TTC21B, TTC27, TTC28, TTC3, TTC38, TTC4, TTC41P,
TTC6, TTI1, TTI2, TTL, TTLL1, TTLL12, TTLL4, TTLL6, TTYH1, TUBA1B, TUBA4A, TUBB, TUBB2A, TUBB3, TUBB4B, TUBB6, TUBD1, TUBG2, TUBGCP2, TUBGCP3, TUBGCP4, TUBGCP5, TUFMP1, TUG1, TULP3,
TUT4, TWSG1, TWSG1-DT, TXLNA, TXLNG, TXN2, TXNDC11, TXNDC12, TXNDC15, TXNDC17, TXNDC5, TXNDC9, TXNL1, TXNRD1, TYMS, TYRO3, TYW5, U2AF2, U2SURP, U47924.2, UAP1, UAP1L1, UBA1, UBA2, UBA52,
UBALD1, UBALD2, UBAP2, UBAP2L, UBB, UBC, UBE2A, UBE2B, UBE2C, UBE2D1, UBE2D3, UBE2D4, UBE2E1, UBE2E3, UBE2F, UBE2F-SCLY, UBE2G1, UBE2G2, UBE2H, UBE2I, UBE2J1, UBE2J2, UBE2K, UBE2L3, UBE2M,
UBE2N, UBE2Q2, UBE2Q2P1, UBE2R2, UBE2S, UBE2V2, UBE2W, UBE2Z, UBE3A, UBE3C, UBE3D, UBFD1, UBIAD1, UBLCP1, UBN1, UBOX5, UBOX5-AS1, UBP1, UBQLN1, UBQLN1-AS1, UBQLN2, UBQLN4, UBR3, UBR4, UBR5,
UBTF, UBXN1, UBXN2A, UBXN2B, UBXN6, UBXN7, UCHL5, UCK1, UCKL1, UCP2, UFD1, UFD1-AS1, UFL1, UFSP1, UGCG, UGDH, UGDH-AS1, UGGT1, UGGT2, UGP2, UHMK1, UHRF1, UHRF2, UIMC1, ULK3,
ULK4, UMPS, UNC13D, UNC45A, UNC5CL, UNC93A, UNC93B1, UNG, UNKL, UPB1, UPF1, UPF2, UPF3A, UPP1, UQCC1, UQCC2, UQCC3, UQCC5, UQCC6, UQCR11, UQCRFS1-DT, UQCRH, UQCRQ, URAHP, URGCP,
URI1, UROD, USE1, USF2, USHBP1, USP14, USP15, USP16, USP19, USP22, USP25, USP3, USP30, USP32, USP34, USP34-DT, USP36, USP37, USP38, USP38-DT, USP39, USP4, USP42, USP43, USP45,
USP47, USP48, USP49, USP54, USP7, USP9X, USPL1, UTP11, UTP18, UTP3, UTP4, UTP6, UTS2B, UXS1, VAC14, VAMP2, VAMP8, VANGL2, VAPA, VARS1, VARS2, VASP, VAT1, VCF1, VCL,
VCP, VDAC2, VEGFA, VEZF1, VGLL4, VHL, VIL1, VIM, VIPAS39, VKORC1, VMA12, VMA21, VMA22, VMAC, VMO1, VMP1, VOPP1, VPS13A, VPS13A-AS1, VPS13D, VPS16, VPS18, VPS25, VPS26A, VPS26C,
VPS28, VPS29, VPS33A, VPS33B, VPS33B-DT, VPS35, VPS35L, VPS36, VPS37A, VPS37B, VPS37C, VPS37D, VPS4A, VPS51, VPS52, VPS54, VPS9D1, VPS9D1-AS1, VSIG10, VSIG10L, VSIR, VSNL1, VTI1B, VTN, VTRNA1-3,
VWA7, VWDE, WAC, WARS1, WARS2, WARS2-AS1, WASF1, WASF2, WASHC2C, WASHC2FP, WASHC4, WASL-DT, WBP1, WBP11, WBP2, WBP4, WDFY3, WDHD1, WDPCP, WDR1, WDR11, WDR11-DT, WDR18, WDR24, WDR25,
WDR26, WDR31, WDR33, WDR41, WDR45, WDR45B, WDR47, WDR53, WDR54, WDR59, WDR62, WDR74, WDR81, WDR82, WDR83, WDR83OS, WEE1, WEE2-AS1, WHR1, WHRN, WNK4, WNT9A, WRAP53, WRAP73, WRNIP1,
WSB1, WSB2, WTAP, WTIP, WWC2, WWP1, WWP2, XBP1, XIAP, XKR9, XPA, XPC, XPNPEP1, XPO1, XPO4, XPO6, XPO7, XPOT, XPOTP1, XRCC1, XRCC3, XRCC4, XRN1, XRN2, XRRA1,
XTBD1, XXYLT1, XYLT2, YAE1, YAE1-DT, YAF2, YAP1, YARS1, YBX1, YBX2, YBX3, YEATS4, YES1, YIF1A, YIPF4, YIPF6, YIPF7, YJU2, YLPM1, YME1L1, YPEL1, YPEL2, YPEL3, YPEL3-DT, YPEL5,
YRDC, YTHDC1, YTHDF2, YWHAE, YWHAG, YWHAH, YWHAQ, YWHAZ, Y_RNA, Z93241.1, Z93930.2, Z99774.1, ZAR1L, ZBED11, ZBED3-AS1, ZBED4, ZBED6, ZBED8L, ZBTB1, ZBTB10, ZBTB11, ZBTB12, ZBTB14, ZBTB20, ZBTB22,
ZBTB24, ZBTB25, ZBTB26, ZBTB33, ZBTB35, ZBTB37, ZBTB38, ZBTB4, ZBTB40, ZBTB43, ZBTB45, ZBTB7A, ZBTB7B, ZC2HC1C, ZC3H11A, ZC3H12A, ZC3H12C, ZC3H12D, ZC3H13, ZC3H14, ZC3H15, ZC3H3, ZC3H4, ZC3H6, ZC3H7A,
ZC3H7B, ZC3HAV1L, ZC3HC1, ZC4H2, ZCCHC17, ZCCHC24, ZCCHC4, ZCCHC7, ZCCHC8, ZCCHC9, ZCWPW1, ZCWPW2, ZDHHC14, ZDHHC17, ZDHHC18, ZDHHC21, ZDHHC5, ZDHHC7, ZDHHC8, ZDHHC8BP, ZEB1, ZEB1-AS1, ZEB2, ZER1, ZFAND1,
ZFAND2A, ZFAND2A-DT, ZFAND2AP2, ZFAND2B, ZFAND3, ZFAND3-DT, ZFAND5, ZFAND6, ZFAS1, ZFC3H1, ZFHX2, ZFHX3, ZFP1, ZFP14, ZFP30, ZFP36, ZFP36L1, ZFP36L2, ZFP62, ZFP64, ZFP69B, ZFPL1, ZFPM1, ZFR, ZFTRAF1,
ZFYVE21, ZFYVE9, ZGRF1, ZHX1, ZHX1-C8orf76, ZIC2, ZIM2, ZKSCAN1, ZKSCAN2, ZKSCAN2-DT, ZKSCAN4, ZMIZ1-AS1, ZMPSTE24, ZMYM1, ZMYM2, ZMYM3, ZMYM4, ZMYM5, ZMYND8, ZNF10, ZNF106, ZNF114, ZNF12, ZNF121, ZNF133,
ZNF143, ZNF143-AS1, ZNF146, ZNF148, ZNF16, ZNF174, ZNF18, ZNF181, ZNF184, ZNF185, ZNF19, ZNF200, ZNF202, ZNF207, ZNF217, ZNF219, ZNF22-AS1, ZNF236, ZNF239, ZNF24, ZNF248, ZNF250, ZNF263, ZNF266, ZNF271P,
ZNF274, ZNF276, ZNF280B, ZNF280D, ZNF282, ZNF292, ZNF3, ZNF300, ZNF316, ZNF318, ZNF321P, ZNF326, ZNF331, ZNF334, ZNF335, ZNF337, ZNF341, ZNF341-AS1, ZNF343, ZNF367, ZNF37A, ZNF384, ZNF385A, ZNF391, ZNF397,
ZNF398, ZNF408, ZNF410, ZNF414, ZNF425, ZNF426, ZNF426-DT, ZNF428, ZNF429, ZNF433-AS1, ZNF438, ZNF44, ZNF444, ZNF451, ZNF460, ZNF48, ZNF484, ZNF485, ZNF491, ZNF496, ZNF500, ZNF503, ZNF503-AS2, ZNF507, ZNF511,
ZNF511-PRAP1, ZNF512, ZNF513, ZNF514, ZNF516, ZNF517, ZNF518A, ZNF524, ZNF542P, ZNF551, ZNF554, ZNF555, ZNF557, ZNF561-AS1, ZNF562, ZNF564, ZNF565, ZNF566, ZNF566-AS1, ZNF57, ZNF570, ZNF572, ZNF574, ZNF580, ZNF581,
ZNF582, ZNF584, ZNF587B, ZNF589, ZNF593, ZNF596, ZNF598, ZNF600, ZNF605, ZNF606, ZNF608, ZNF609, ZNF611, ZNF615, ZNF621, ZNF627, ZNF628, ZNF639, ZNF644, ZNF646, ZNF652, ZNF652-AS1, ZNF653, ZNF655, ZNF668,
ZNF670, ZNF670-ZNF695, ZNF672, ZNF684, ZNF687, ZNF688, ZNF691-DT, ZNF692, ZNF692-DT, ZNF696, ZNF697, ZNF699, ZNF7, ZNF70, ZNF700, ZNF703, ZNF706, ZNF710, ZNF721, ZNF74, ZNF740, ZNF746, ZNF747-DT, ZNF76, ZNF764,
ZNF767P, ZNF770, ZNF775, ZNF775-AS1, ZNF782, ZNF783, ZNF785, ZNF786, ZNF787, ZNF8-DT, ZNF800, ZNF805, ZNF821, ZNF827, ZNF83, ZNF837, ZNF839, ZNF844, ZNF879, ZNF891, ZNFX1, ZNHIT1, ZNRF1, ZNRF2, ZNRF3-AS1,
ZRANB3, ZSCAN16, ZSCAN16-AS1, ZSCAN25, ZSCAN30, ZSCAN31, ZSCAN32, ZSCAN5A, ZSCAN5A-AS1, ZSWIM4, ZSWIM7, ZSWIM9, ZWILCH, ZXDC, ZYG11B, ZYX, ZZZ3

Factor: PRPF4 (pre-mRNA splicing tri-snRNP complex factor PRPF4)
